propionate CoA-transferase activity
Sus scrofa, Gene Ontology annotations

Catalysis of the reaction: acetyl-CoA + propanoate = acetate + propanoyl-CoA.

Identifier: GO:0018729
Parent terms: is a CoA-transferase activity
Aspect: molecular function
Evidence codes: IEA electronic annotation

Genes annotated directly (1):
- ACSM3 (acyl-CoA synthetase medium chain family member 3): enables, IEA
